Organism: Rattus norvegicus
Source: Rat Genome Database Pathway Ontology annotations
Evidence codes: ISO sequence orthology

Genes annotated directly: ISO from SMPDB (4):
- Ace (angiotensin I converting enzyme)
- Agt (angiotensinogen)
- Agtr1a (angiotensin II receptor, type 1a)
- Ren (renin)

Pathway: forasartsn pharmacodynamics pathway
The pathway of forasartan-target interaction and of the biochemical or physiological responses to drug. The drug is an antagonist of the angiotensin II receptor type 1. Genetic variations can cause differences in the response of the organism to the drug.
Identifier: PW:0002027
Parent terms: is a forasartan drug pathway
